siderophore uptake transmembrane transporter activity
Escherichia coli K-12, Gene Ontology annotations

Enables the transfer of a solute or solutes from one side of a membrane to the other according to the reaction: siderophore-iron(ferrioxamine)(out) + H+(out) = siderophore-iron(ferrioxamine)(in) + H+(in).

Identifier: GO:0015344
Parent terms: is a siderophore-iron transmembrane transporter activity
Aspect: molecular function
Evidence codes: EXP inferred from experiment; IBA biological aspect of ancestor; IDA direct assay; IEA electronic annotation; IMP mutant phenotype

Genes annotated directly (8):
- cirA (Fe-catecholate outer membrane transporter CirA): enables, IBA
- fepA (ferric enterobactin outer membrane transporter): enables, IEA; IBA
- fhuA (ferrichrome outer membrane transporter/phage receptor): enables, IMP PMID:1089064; IDA PMID:9613584; IBA; IEA
- fhuB (Fe(3(+)) hydroxamate ABC transporter membrane subunit): enables, EXP PMID:9613584
- fhuC (Fe(3(+)) hydroxamate ABC transporter ATP binding subunit): enables, EXP PMID:9613584; IBA
- fhuE (ferric coprogen/ferric rhodotorulic acid outer membrane transporter): enables, IBA
- fiu (Fe catecholate outer membrane transporter Fiu): enables, IDA PMID:2139424; IMP PMID:31712312; IBA; IEA
- pqqU (pyrroloquinoline quinone outer membrane transporter): enables, IBA
